Gene set: ARTERIAL STIFFNESS INDEX
Species: Homo sapiens
Database: Enrichr library GWAS Catalog 2025
Set type: genes mapped to variants associated with a trait
Resource: https://www.ebi.ac.uk/gwas

Genes (33):
- ACVR2A (activin A receptor type 2A)
- BNC2 (basonuclin zinc finger protein 2)
- BRK1 (BRICK1 subunit of SCAR/WAVE actin nucleating complex)
- CLCN6 (Cl-/H+ antiporter 6)
- COL4A2 (collagen type IV alpha 2 chain)
- COMMD7 (COMM domain containing 7)
- CPNE8 (copine 8)
- DAB2IP (DAB2 interacting protein)
- DAPK2 (death associated protein kinase 2)
- DDR1 (discoidin domain receptor tyrosine kinase 1)
- DISC1 (DISC1 scaffold protein)
- FOXO1 (forkhead box O1)
- FUCA1 (alpha-L-fucosidase 1)
- GPC6 (glypican 6)
- GSTA4 (glutathione S-transferase alpha 4)
- HLA-DRB1 (major histocompatibility complex, class II, DR beta 1)
- HSPB7 (heat shock protein family B (small) member 7)
- IPCEF1 (interaction protein for cytohesin exchange factors 1)
- IRAG1 (inositol 1,4,5-triphosphate receptor associated 1)
- JADE1 (jade family PHD finger 1)
- LSM14B (LSM family member 14B)
- MAP3K13 (mitogen-activated protein kinase kinase kinase 13)
- MICB (MHC class I polypeptide-related sequence B)
- NOL10 (nucleolar protein 10)
- NPAS3 (neuronal PAS domain protein 3)
- OR4A47 (olfactory receptor family 4 subfamily A member 47)
- PPARG (peroxisome proliferator activated receptor gamma)
- RIC1 (RIC1 partner of RAB6A GEF complex)
- RNF126 (ring finger protein 126)
- RSPH6A (radial spoke head 6 homolog A)
- SEC14L5 (SEC14 like lipid binding 5)
- SEPTIN3 (septin 3)
- SUSD5 (sushi domain containing 5)
